# peroxidase activity

Organism: Candidozyma auris
Source: Gene Ontology annotations
Aspect: molecular function
Evidence codes: IEA electronic annotation

Catalysis of the reaction: a reduced substrate + ROOH = an oxidized substrate + ROH + H2O.

Genes annotated directly (3):
- B9J08_000645: enables, IEA
- B9J08_002366: enables, IEA
- CJI97_001911: enables, IEA

Further genes annotated to more specific terms (14):
CJI97_003511, B9J08_004518, B9J08_003442, CJI97_001500, B9J08_001106, CJI97_001841, B9J08_001814, B9J08_003437, B9J08_002001, B9J08_004003, CJI97_000647, CJI97_003516, CJI97_002475, B9J08_002143

Identifier: GO:0004601
Synonyms: peroxidase reaction
Parent terms: is a antioxidant activity; is a oxidoreductase activity, acting on peroxide as acceptor
Child terms with annotated genes: catalase activity (1); glutathione peroxidase activity (5); peroxiredoxin activity (10)
